Organism: Homo sapiens
Source: Alliance of Genome Resources disease annotations
Evidence codes: IAGP association of genotype and phenotype; IEA electronic annotation; IEP expression pattern

Associated genes (4):
- GSTM1 (glutathione S-transferase mu 1): implicated, IAGP PMID:26691424
- IL1B (interleukin 1 beta): marker, IEP PMID:11732868
- PPP1R15A (protein phosphatase 1 regulatory subunit 15A): implicated via orthology, IEA based on Ppp1r15a (Mmu)
- TNF (tumor necrosis factor): marker, IEP PMID:11732868

Further genes annotated to more specific terms (35):
IGFBP3 TERT APOE HBB ALB KLF1 GATA1 HLA-DQB1 LBR HBG2 HAMP BCL11A HP HBD IL6 HBA1 EPHB4 HBS1L GPX1 MDFIC SFTPA1 CFB COL1A1 APOB PIEZO1
IL1A PON1 INS GSTT1 HBA2 GH1 GSR HFE ATRX HBG1

Disease: thalassemia
A microcytic anemia characterized by decreased synthesis of one or more hemoglobin polypeptide chains.
Identifier: DOID:10241
Synonyms: sickle-cell thalassemia with crisis; sickle-cell thalassemia without crisis; thalassemia Hb-S disease with crisis; thalassemia Hb-S disease without crisis; thalassemias
Parent terms: is a microcytic anemia; is a hemoglobinopathy; is a genetic disease
Child terms with annotated genes: alpha thalassemia (12); beta thalassemia (26); Delta-Thalassemia (3)
